# RPL12A

Organism: Saccharomyces cerevisiae
Source: YeastEnrichr library PPI Hubs BioGRID 2018
Set type: interaction partners of the named gene

Genes (84):
- ADA2 (chromatin-binding transcription regulator ADA2)
- ARB1 (ATP-binding cassette family ATPase ARB1)
- ASC1 (40S ribosomal protein RACK1 ASC1)
- BFR1 (Bfr1p)
- BIM1 (microtubule-binding protein BIM1)
- BRE5 (Bre5p)
- CIC1 (Cic1p)
- COX20 (Cox20p)
- CPR6 (peptidylprolyl isomerase CPR6)
- CRM1 (exportin CRM1)
- DHH1 (DExD/H-box ATP-dependent RNA helicase DHH1)
- ECM29 (Ecm29p)
- FAP7 (nucleoside-triphosphatase)
- FUN12 (translation initiation factor eIF5B)
- GCD11 (translation initiation factor eIF2 subunit gamma)
- GCN5 (histone acetyltransferase GCN5)
- GIS2 (mRNA-binding translational activator GIS2)
- HBS1 (ribosome dissociation factor GTPase HBS1)
- HRT3 (SCF ubiquitin ligase complex subunit HRT3)
- HSP82 (Hsp90 family chaperone HSP82)
- KAP104 (Kap104p)
- LAS1 (rRNA-processing protein LAS1)
- LSG1 (ribosome biogenesis GTPase LSG1)
- MAK21 (RNA-binding ribosome biosynthesis protein MAK21)
- MRT4 (ribosome assembly factor MRT4)
- NMD3 (ribosome-binding protein NMD3)
- NOC2 (mRNA-binding ribosome synthesis protein NOC2)
- NOC4 (ribosome biosynthesis protein NOC4)
- NOP1 (rRNA methyltransferase NOP1)
- ORC1 (origin recognition complex subunit 1)
- PAT1 (deadenylation-dependent mRNA-decapping factor PAT1)
- PBP1 (Pbp1p)
- PHO4 (phosphate-sensing transcription factor PHO4)
- PRE1 (proteasome core particle subunit beta 4)
- PRP43 (DEAH-box ATP-dependent RNA helicase PRP43)
- PUF3 (mRNA-binding protein PUF3)
- RAI1 (decapping nuclease)
- RIX1 (Rix1p)
- RKR1 (ubiquitin-protein ligase RKR1)
- RLI1 (Fe-S cluster-binding ribosome biosynthesis protein)
- RLP24 (ATPase-activating ribosome biosynthesis protein)
- RLP7 (Rlp7p)
- RMT2 (protein-arginine N5-methyltransferase)
- RPF2 (rRNA-binding ribosome biosynthesis protein RPF2)
- RPL10 (60S ribosomal protein uL16 RPL10)
- RPL16A (60S ribosomal protein uL13 RPL16A)
- RPL2A (60S ribosomal protein uL2 RPL2A)
- RPP0 (60S ribosomal protein uL10 RPP0)
- RPS10A (40S ribosomal protein eS10 RPS10A)
- RPS24B (40S ribosomal protein eS24 RPS24B)
- RQC1 (Rqc1p)
- RRP17 (rRNA-processing protein RRP17)
- SBP1 (Sbp1p)
- SCP160 (Scp160p)
- SDA1 (Sda1p)
- SGF29 (Sgf29p)
- SGF73 (deubiquitination module subunit SGF73)
- SLA1 (cytoskeletal protein-binding protein SLA1)
- SLF1 (Slf1p)
- SMT3 (SUMO family protein SMT3)
- SNL1 (Snl1p)
- SPB4 (ATP-dependent RNA helicase SPB4)
- SPT20 (Spt20p)
- SPT7 (SAGA histone acetyltransferase complex subunit SPT7)
- SRO9 (Sro9p)
- SSA1 (Hsp70 family ATPase SSA1)
- SSB2 (Hsp70 family ATPase SSB2)
- SSZ1 (ribosome-associated complex protein SSZ1)
- SUS1 (Sus1p)
- TAF12 (Taf12p)
- TAF5 (chromatin modification protein)
- TAF6 (TATA-binding protein-associated factor TAF6)
- TAF9 (chromatin modification protein)
- TMA108 (Tma108p)
- TMA46 (translation machinery-associated protein TMA46)
- TOM1 (E3 ubiquitin-protein ligase TOM1)
- TSR1 (small subunit rRNA maturation protein TSR1)
- UBC
- UBP13 (ubiquitin-specific protease UBP13)
- UBP3 (mRNA-binding ubiquitin-specific protease UBP3)
- VAM6 (Vam6p)
- VID24 (glucose-induced degradation complex subunit VID24)
- YVH1 (tyrosine protein phosphatase YVH1)
- ZUO1 (zuotin)
